# cardiac muscle hypertrophy

Organism: Rattus norvegicus
Source: Gene Ontology annotations
Aspect: biological process
Evidence codes: IDA direct assay; IEP expression pattern; IMP mutant phenotype; ISO sequence orthology; ISS sequence or structural similarity

The enlargement or overgrowth of all or part of the heart muscle due to an increase in size of cardiac muscle cells without cell division.

Genes annotated directly (10):
- Tiam1 (TIAM Rac1 associated GEF 1): involved in, IMP PMID:22564263
- Npm1 (nucleophosmin 1): involved in, IEP PMID:21444791
- Htr2b (5-hydroxytryptamine receptor 2B): involved in, ISS; ISO
- Hdac2 (histone deacetylase 2): involved in, IEP PMID:19713680
- Ryr2 (ryanodine receptor 2): acts upstream of or within, ISO | involved in, ISO
- Kcnn4 (potassium calcium-activated channel subfamily N member 4): involved in, IMP PMID:25715999
- Mir195 (microRNA 195): involved in, IDA (occurs in cardiac muscle cell) PMID:21778430
- Lep (leptin): involved in, IDA PMID:20738325
- Dyrk1a (dual specificity tyrosine phosphorylation regulated kinase 1A): involved in, IEP PMID:19906449
- Pak2 (p21 (RAC1) activated kinase 2): involved in, IEP PMID:22564263

Genes annotated directly: acts upstream of or within, ISO (4):
Ang2, Rap1gds1, Zfp418, Hey2

Genes annotated directly: involved in, ISO (4):
- Tcap (titin-cap)
- Ctf1 (cardiotrophin 1)
- Csrp3 (cysteine and glycine rich protein 3)
- Ttn (titin)

Further genes annotated to more specific terms (42):
Gsk3b, Akap13, Mir24-2, Smad4, Nppb, Bmp2, Prkg1, Nppa, Gata4, Myocd, Map2k4, Ezh2, Mir214, Agtr2, Camta2, Mir23b, Sorbs2, Adra1b, Klf15, Mir208b, Myh6, Meis1, Adra1a, Mir223, Mir24-1,
Ppp3ca, Agt, Atp2a2, Mef2c, Gata6, Kdm4a, Mir23a, Camk2d, Myh7, Pdlim5, Bmp4, Nfatc3, Mir21, Smad1, Inpp5f, Mir199a2, Myl2

Identifier: GO:0003300
Parent terms: is a striated muscle hypertrophy
Child terms with annotated genes: physiological cardiac muscle hypertrophy (27); cardiac muscle hypertrophy in response to stress (22)
